beta-galactoside alpha-2,6-sialyltransferase activity
Drosophila melanogaster, Gene Ontology annotations

Catalysis of the reaction: CMP-N-acetylneuraminate + beta-D-galactoside = N-acetyl-alpha-neuraminyl-(2->6)-beta-D-galactosyl derivative + CMP + H+.

Identifier: GO:0003835
Synonyms: beta-galactosamide alpha-2,6-sialyltransferase activity; beta-galactoside alpha-(2,6)-sialyltransferase
Parent terms: is a sialyltransferase activity
Aspect: molecular function
Evidence codes: IBA biological aspect of ancestor; IDA direct assay; IEA electronic annotation; IMP mutant phenotype

Genes annotated directly (1):
- SiaT (Sialyltransferase): enables, IDA PMID:14612445; IMP PMID:36946697; IEA; IBA
